# renal sodium excretion

Organism: Gallus gallus
Source: Gene Ontology annotations
Aspect: biological process
Evidence codes: IEA electronic annotation

The elimination of sodium ions from peritubular capillaries (or surrounding hemolymph in invertebrates) into the renal tubules to be incorporated subsequently into the urine.

Genes annotated directly (1):
- EDNRB (endothelin receptor type B): involved in, IEA

Identifier: GO:0035812
Parent terms: is a renal tubular secretion; part of sodium ion homeostasis
